pointed-end actin filament capping
Drosophila melanogaster, Gene Ontology annotations

The binding of a protein or protein complex to the pointed (or minus) end of an actin filament, thus preventing the addition, exchange or removal of further actin subunits.

Identifier: GO:0051694
Synonyms: minus-end actin filament capping activity; minus-end F-actin capping activity; pointed-end actin capping activity; pointed-end F-actin capping activity
Parent terms: is a actin filament capping
Aspect: biological process
Evidence codes: IEA electronic annotation

Genes annotated directly (1):
- tmod (tropomodulin): involved in, IEA
